GTP metabolic process (GO:0046039)
Rattus norvegicus, miEAA, GO Annotations indirect mature

microRNAs (2):
- rno-miR-133a-5p
- rno-miR-141-3p
